Organism: Saccharomyces cerevisiae S288C
Source: Saccharomyces Genome Database phenotype annotations

Genes whose perturbation gives this phenotype (3):
- RIB3 (3,4-dihydroxy-2-butanone-4-phosphate synthase RIB3): unspecified, classical genetics, indicative of the riboflavin biosynthetic intermediate 5-amino-2,6-dihydroxy-4-ribitylaminopyrimidin PMID:5366000
- RIB4 (lumazine synthase RIB4): unspecified, classical genetics, indicative of the riboflavin biosynthetic intermediate 5-amino-2,6-dihydroxy-4-ribitylaminopyrimidin PMID:5366000
- RIB5 (riboflavin synthase): unspecified, classical genetics, indicative of the riboflavin biosynthetic intermediate 5-amino-2,6-dihydroxy-4-ribitylaminopyrimidin PMID:5366000

Phenotype: chemical compound accumulation: increased (6,7-dimethyl-8-(1-D-ribityl)lumazine)
Parent terms: is a chemical compound accumulation: increased
